Organism: Drosophila melanogaster
Source: Alliance of Genome Resources disease annotations
Evidence codes: IEA electronic annotation

Associated genes (82):
- key (kenny): implicated via orthology, IEA based on OPTN (Hsa)
- Dred (Dctn1-related): implicated, CEA (P{KK101241}unspecified) PMID:37360176; CEA (P{GD13766}unspecified) PMID:37360176
- CG31528 (uncharacterized protein): implicated via orthology, IEA based on UBQLN2 (Hsa)
- Chchd2 (Coiled-coil-helix-coiled-coil-helix domain containing 2): implicated via orthology, IEA based on chchd10 (Dre)
- stai (stathmin): implicated via orthology, IEA based on Stmn2 (Mmu)
- Eglp2 (Entomoglyceroporin 2): marker via orthology, IEA based on Aqp4 (Rno)
- unc-104 (uncoordinated-104): marker via orthology, IEA based on Kif1b (Rno)
- gskt (gasket): implicated via orthology, IEA based on GSK3A (Hsa), GSK3B (Hsa)
- DCTN1-p150 (Dynactin 1, p150 subunit): implicated, CEA (P{GD1455}unspecified) PMID:37360176
- Pvr (PDGF- and VEGF-receptor related): marker via orthology, IEA based on KDR (Hsa)
- ref(2)P (refractory to sigma P): implicated via orthology, IEA based on sqst-1 (Cel), sqstm1 (Dre)
- Ubqn (Ubiquilin): implicated, CEA (P{KK100857}unspecified) PMID:29247619 | implicated via orthology, IEA based on UBQLN2 (Hsa), ubql-1 (Cel)
- Sod3 (Superoxide dismutase 3): implicated via orthology, IEA based on SOD1 (Hsa), SOD1 (Sce), sod-1 (Cel), sod1 (Dre) | marker via orthology, IEA based on SOD1 (Hsa)
- Dpp10 (Dipeptidyl peptidase 10): implicated via orthology, IEA based on DPP6 (Hsa)
- ry (rosy): implicated via orthology, IEA based on AOX1 (Hsa)
- Atx2 (Ataxin-2): implicated via orthology, IEA based on ATXN2 (Hsa)
- Lerp (lysosomal enzyme receptor protein): marker via orthology, IEA based on Igf2r (Rno)
- Epg5 (ectopic P-granules autophagy protein 5): implicated via orthology, IEA based on Epg5 (Mmu)
- tau (tau): implicated via orthology, IEA based on ptl-1 (Cel)
- Rpt3R (Regulatory particle triple-A ATPase 3-related): implicated via orthology, IEA based on Psmc4 (Mmu)
- Irk3 (Inwardly rectifying potassium channel 3): marker via orthology, IEA based on Kcnj10 (Rno)
- cos (costa): implicated via orthology, IEA based on SMY1 (Sce)
- CG45002 (uncharacterized protein): implicated via orthology, IEA based on DPP6 (Hsa)
- sgg (shaggy): implicated via orthology, IEA based on GSK3A (Hsa), GSK3B (Hsa)
- Hrb87F (Heterogeneous nuclear ribonucleoprotein at 87F): implicated via orthology, IEA based on HNRNPA1 (Hsa), HNRNPA2B1 (Hsa)
- Rpt3 (Regulatory particle triple-A ATPase 3): implicated via orthology, IEA based on Psmc4 (Mmu)
- CG10555 (uncharacterized protein): implicated via orthology, IEA based on SS18L1 (Hsa)
- Delta (delta): implicated, CEC (Delta<RevF10>|P{UAS-TDP-43.H}unspecified) PMID:23468938
- TER94 (Transitional endoplasmic reticulum 94): implicated, CEA (P{UAS-TER94.A229E.C}unspecified|P{UAS-TBPH.HA}unspecified) PMID:24799714 | implicated via orthology, IEA based on cdc-48.1 (Cel)
- PDZ-GEF (PDZ domain-containing guanine nucleotide exchange factor): implicated via orthology, IEA based on RAPGEF2 (Hsa)
- TBPH (TAR DNA-binding protein-43 homolog): implicated, CEA (P{UAS-TBPH.D}unspecified) PMID:23727833; CEA (TBPH<Δ23>|TBPH<1>) PMID:27056981; CEA (Df(2R)BSC610|TBPH<Δ23>) PMID:27535427; 13 more | marker via orthology, IEA based on TARDBP (Hsa) | implicated via orthology, IEA based on TARDBP (Hsa), tardbpb (Dre), tdp-1 (Cel)
- InR (Insulin-like receptor): marker via orthology, IEA based on Igf1r (Rno)
- Rox8 (Rox8): implicated via orthology, IEA based on PUB1 (Sce)
- CG14322 (uncharacterized protein): implicated via orthology, IEA based on Zfp106 (Mmu)
- Hr96 (Hormone receptor-like in 96): implicated via orthology, IEA based on VDR (Hsa)
- Keap1 (Keap1): marker via orthology, IEA based on KEAP1 (Hsa)
- Rpt6 (Regulatory particle triple-A ATPase 6): implicated via orthology, IEA based on RPT6 (Sce)
- HDAC4 (Histone deacetylase 4): marker via orthology, IEA based on HDAC4 (Hsa)
- Got1 (Glutamate oxaloacetate transaminase 1): implicated via orthology, IEA based on GOT1 (Hsa)
- TFAM (mitochondrial transcription factor A): implicated via orthology, IEA based on TFAM (Hsa)
- Als2: implicated, CEA (Als2<Ex44>) PMID:24702731 | implicated via orthology, IEA based on ALS2 (Hsa)
- Ptp99A (Protein tyrosine phosphatase 99A): marker via orthology, IEA based on Ptprz1 (Rno)
- Eglp4 (Entomoglyceroporin 4): marker via orthology, IEA based on Aqp4 (Rno)
- Drip (drip): marker via orthology, IEA based on Aqp4 (Rno)
- Mtr4 (Mtr4 helicase): marker via orthology, IEA based on MTREX (Hsa)
- Rpt6R (Regulatory particle triple-A ATPase 6-related): implicated via orthology, IEA based on RPT6 (Sce)
- Eglp3 (Entomoglyceroporin 3): marker via orthology, IEA based on Aqp4 (Rno)
- E(bx) (Enhancer of bithorax): marker via orthology, IEA based on BPTF (Hsa)
- fan (farinelli): implicated via orthology, IEA based on VAPB (Hsa), vpr-1 (Cel)
- Eip75B (Ecdysone-induced protein 75B): implicated, CEA (Eip75B<Δ51>|P{UAS-TARDBP.YFP.E}unspecified) PMID:25432537; CEA (Eip75B<Δ51>|P{UAS-TARDBP.G298S.YFP}unspecified) PMID:25432537
- Spt-I (Serine palmitoyltransferase subunit I): implicated via orthology, IEA based on LCB1 (Sce)
- CG43366 (uncharacterized protein): marker via orthology, IEA based on SERPINF1 (Hsa)
- Adar (Adenosine deaminase acting on RNA): implicated via orthology, IEA based on Adarb1 (Mmu) | marker via orthology, IEA based on ADARB1 (Hsa)
- Khc (Kinesin heavy chain): implicated via orthology, IEA based on KIF5A (Hsa)
- Ser (Serrate): implicated, CEC (Ser<RX82>|P{UAS-TDP-43.H}unspecified) PMID:23468938
- Sarm (Sterile alpha and Armadillo motif): implicated via orthology, IEA based on tir-1 (Cel)
- trv (trivet): implicated via orthology, IEA based on PUB1 (Sce)
- srl (spargel): marker via orthology, IEA based on PPARGC1A (Hsa)
- CHMP2B (Charged multivesicular body protein 2b): implicated via orthology, IEA based on CHMP2B (Hsa)
- Itpr (Inositol 1,4,5,-trisphosphate receptor): implicated via orthology, IEA based on ITPR2 (Hsa)
- Eaat2 (Excitatory amino acid transporter 2): marker via orthology, IEA based on SLC1A2 (Hsa)
- chic (chickadee): implicated via orthology, IEA based on PFY1 (Sce)
- Vap33 (VAMP-associated protein 33kDa): implicated, CEA (P{UAS-Vap-33-1.P58S.R}unspecified) PMID:18523548; CEC (P{UAS-Vap-33-1.P58S.R}unspecified) PMID:25361581; CEA (P{UAS-DVAP-33A.P58S}unspecified) PMID:18555774; 2 more | implicated via orthology, IEA based on VAPB (Hsa), vpr-1 (Cel)
- Spn85F (Serpin 85F): marker via orthology, IEA based on SERPINF1 (Hsa)
- CG34354 (uncharacterized protein): implicated via orthology, IEA based on PUB1 (Sce)
- Hrb98DE (Heterogeneous nuclear ribonucleoprotein at 98DE): implicated via orthology, IEA based on HNRNPA1 (Hsa), HNRNPA2B1 (Hsa)
- cnc (cap-n-collar): marker via orthology, IEA based on NFE2L2 (Hsa)
- vn (vein): implicated via orthology, IEA based on NRG1 (Hsa)
- anne (anne boleyn): implicated via orthology, IEA based on YPK9 (Sce)
- Sytbeta (Synaptotagmin beta): marker via orthology, IEA based on SYT13 (Hsa)
- Mvl (Malvolio): implicated via orthology, IEA based on SLC11A2 (Hsa)
- Dsp1 (Dorsal switch protein 1): implicated via orthology, IEA based on HMGB1 (Hsa)
- CG32576 (uncharacterized protein): implicated, CEA (caz<383>|P{CG32576.+t5.0}unspecified) PMID:21881207
- Eip78C (Ecdysone-induced protein 78C): implicated, CEA (P{TRiP.JF02258}unspecified|P{UAS-TARDBP.YFP.E}unspecified) PMID:25432537; CEA (P{TRiP.JF02258}unspecified|P{UAS-TARDBP.G298S.YFP}unspecifie) PMID:25432537
- myo (myoglianin): implicated via orthology, IEA based on Mstn (Rno)
- caz (cabeza): implicated, CEA (P{UAS-caz.RNAi.1-167}unspecified) PMID:24497576; CEA (P{UAS-caz.RNAi.1-167}unspecified) PMID:24928275; CEA (P{UAS-caz.RNAi.1-167}unspecified) PMID:22724023; 7 more | implicated via orthology, IEA based on FUS (Hsa), TAF15 (Hsa)
- unc-13 (unc-13): implicated via orthology, IEA based on UNC13A (Hsa)
- Eglp1 (Entomoglyceroporin 1): marker via orthology, IEA based on Aqp4 (Rno)
- cocoon (cocoon): implicated via orthology, IEA based on TARDBP (Hsa), tardbpb (Dre), tdp-1 (Cel) | marker via orthology, IEA based on TARDBP (Hsa)
- CG7560 (uncharacterized protein): implicated via orthology, IEA based on MTHFR (Hsa)
- Ccs (Copper chaperone for superoxide dismutase): implicated via orthology, IEA based on CCS (Hsa), CCS1 (Sce)
- Sod1 (Superoxide dismutase 1): implicated, CEA (Sod1<X-39>) PMID:9620775; CEA (Sod1<n1>) PMID:7567977 | implicated via orthology, IEA based on SOD1 (Hsa), SOD1 (Sce), sod-1 (Cel), sod1 (Dre) | marker via orthology, IEA based on SOD1 (Hsa)

Shown not to apply (3):
- chic : not implicated, CEA (P{NIG.9553R}unspecified) PMID:27634045
- Sod1 : not implicated, CEA (P{UAS-Sod1}unspecified) PMID:18596033
- TBPH : not implicated, CEA (P{GD6943}unspecified) PMID:28343865

Further genes annotated to more specific terms (23):
- alphaTub67C (alpha-Tubulin at 67C)
- alphaTub84B (alpha-Tubulin at 84B)
- alphaTub84D (alpha-Tubulin at 84D)
- alphaTub85E (alpha-Tubulin at 85E)
- AnxB11 (Annexin B11)
- AnxB9 (Annexin B9)
- CG13531 (uncharacterized protein)
- CG14718 (uncharacterized protein)
- CG31007 (uncharacterized protein)
- CG31008 (uncharacterized protein)
- Egfr (Epidermal growth factor receptor)
- FIG4 (FIG4 phosphoinositide 5-phosphatase)
- GstO2 (Glutathione S transferase O2)
- IKKepsilon (I-kappaB kinase epsilon)
- mask (multiple ankyrin repeats single KH domain)
- msi (musashi)
- niki (nimA-like kinase)
- Rbp6 (RNA-binding protein 6)
- scat (scattered)
- Setx (Senataxin)
- Sod2 (Superoxide dismutase 2 (Mn))
- sqd (squid)
- Trpm (Transient receptor potential cation channel, subfamily M)

Disease: amyotrophic lateral sclerosis
A motor neuron disease that is characterized by muscle spasticity, rapidly progressive weakness due to muscle atrophy, difficulty in speaking, swallowing, and breathing.
Identifier: DOID:332
Synonyms: ALS; AMYOTROPHIC LATERAL SCLEROSIS, TYPICAL; bulbar motor neuron disease; Charcot disease; Gehrig's disease; Gehrig disease
Parent terms: is a spinal cord disease; is a MOTOR NEURON ATROPHY; is a TDP-43 Proteinopathies
Child terms with annotated genes: amyotrophic lateral sclerosis type 8 (2); amyotrophic lateral sclerosis type 1 (6); amyotrophic lateral sclerosis type 6 (4); amyotrophic lateral sclerosis type 9 (2); amyotrophic lateral sclerosis type 10 (5); amyotrophic lateral sclerosis type 11 (1); amyotrophic lateral sclerosis type 12 (1); amyotrophic lateral sclerosis type 13 (1); amyotrophic lateral sclerosis type 15 (2); amyotrophic lateral sclerosis type 18 (1); amyotrophic lateral sclerosis type 19 (1); amyotrophic lateral sclerosis type 20 (5); amyotrophic lateral sclerosis type 22 (4); amyotrophic lateral sclerosis type 23 (2); amyotrophic lateral sclerosis type 24 (1); amyotrophic lateral sclerosis type 25 (1); amyotrophic lateral sclerosis type 26 (3); amyotrophic lateral sclerosis-parkinsonism/dementia complex 1 (1); Juvenile Amyotrophic Lateral Sclerosis (4); Frontotemporal Dementia and/or Amyotrophic Lateral Sclerosis (7)
